Organism: Rattus norvegicus
Source: Rat Genome Database disease ontology annotations
Evidence codes: ISO sequence orthology

Genes annotated directly (1):
- Med16 (mediator complex subunit 16): ISO from OMIM; ISO from ClinVar PMID:25741868

Disease: Guillouet-Gordon syndrome
A syndrome characterized by intellectual disability, speech delay, and/or motor delay of variable severity associated with variable combinations of craniofacial defects, anomalies of the extremities, and heart defects that has material basis in homozygous or compound heterozygous mutation in the MED16 gene on chromosome 19p13.
Identifier: DOID:0070794
Synonyms: GGNS
Parent terms: is a autosomal recessive disease; is a intellectual disability; is a syndrome; is a Language Development Disorders; is a Motor Disorders
